Transcription factor: RFX1 (regulatory factor X1)
Species: Homo sapiens
Database: ChEA3 tissue library, other lower GI
Content: genes co-expressed with the factor in samples of this tissue

Co-expressed genes (300):
NME3, TECR, RPS28, PHPT1, VPS28, RPS15, PQBP1, PDAP1, TCF25, SELENOW, ARF5, MZT2B, MRPS21, KRTCAP2, UQCRQ, METTL26, RPL36, ZNHIT1, NDUFB11, COPE, ATP5MF, NDUFA13, COX7C, SNRPD3, FAU,
MRPL57, SSR4, OTUB1, COX5B, ATP6V1F, RPL36AL, POLR2L, NDUFA2, UQCC2, NDUFS5, ROMO1, TMEM258, NDUFB10, OST4, COX6C, SEZ6L2, NDUFB7, ABCF1, SIVA1, UQCR11, ELOB, TRAPPC1, UBL5, MZT2A, RPL37,
YIPF2, FAAP20, CSNK2B, NAA38, GTF2F1, CUTA, IDH3G, FAM32A, NDUFAF3, RPS21, TBCA, SCAND1, STUB1, C19orf25, UQCR10, DNAJC4, NDUFS8, TADA3, LSM7, FKBP2, SSU72, APRT, RPL34, NDUFB8, BLOC1S1,
EDF1, TMA7, POLR2I, NDUFA3, BANF1, PFDN5, DPM3, CIAO3, BTF3, NDUFA12, SYF2, MRPL55, COX4I1, KIF22, MRPL48, MRPS26, PET100, C12orf57, TOMM7, TIMM8B, COX6A1, MRPL41, FAM234A, CIAO2B, MAP1S,
ANAPC11, SERF2, PPDPF, NDUFB2, BEX3, RPL26L1, NUDC, PSMG3, NBDY, SERF1B, SNU13, ATP5F1D, CNPY3, XRCC1, PARK7, NDUFV3, NELFE, UBXN1, KDELR1, EIF2S2, YIPF3, DYNLL1, MICOS13, SURF6, S100A13,
RNASEK, CHID1, MIEN1, MRPL52, GADD45GIP1, TXN2, AP2S1, TMA16, TIMM44, LMF1, RPP21, NDUFA11, COX7A2, NDUFS6, PDCD5, AURKAIP1, TMEM219, PRPF6, RPL27A, TRAPPC5, THAP7, SNRPB2, RPL19, SELENOH, TRMT112,
MRPL34, COPS6, ADRM1, C11orf98, G6PC3, MRPL24, TMSB4XP4, MRPS12, UQCRH, CHMP2A, WBP1, RNF181, SRP14, GPX4, COMMD4, UXT, PSMC3, COX6B1, FMC1, SPCS1, MRPL27, UBA52, LAMTOR2, NRDE2, HCFC1R1,
RPL38, CCDC124, ATP5MG, COX8A, RHBDD3, WBP4, H2AJ, SSNA1, RPS27L, ARL2, DDA1, TMEM208, RNASEH2C, NDUFB9, SH3BGRL3, SPAG7, POLR2J, SF3A2, SNRPD1, TMEM256, RFXANK, GNB2, NDUFC1, CDC37, RPL29,
COPS9, WDR83OS, RPS9, MIF, TOMM6, EIF3CL, SF3B4, ATP5ME, BBLN, RBM8A, NME2, MRPL53, NDUFA6, ESS2, USE1, MRPL2, MCRS1, DRAP1, RPL18, EMX2, GPS1, DYNLRB1, NEDD8, BSCL2, MEA1,
FIS1, MDK, ATP5MC2, NHP2, PTRHD1, BRD3, GFUS, YIF1A, SNRPD2, INO80B, PIN1, TMEM223, PFDN2, CDK11B, FLYWCH2, RABAC1, TIMM13, ID3, EIF4E2, EIF3G, SLC75A1, RBX1, RAB13, SGF29, POP7,
TIMM17B, ATP5MJ, PSME1, OXLD1, HNRNPM, UQCC3, EMC4, MVB12A, C1orf35, RP11-449H3.3, PLOD3, NOSIP, NDUFS7, NDUFB4, C19orf53, POLR2F, MRPS15, ZNF593, NAPA, NMRAL1, HMOX2, TAF11, ATP5PF, RTL8A, RPS29,
PSMC5, SAP18, ANAPC15, FSAF1, HIGD2A, SNRNP35, CCDC12, PFDN1, PNKD, ATP5PO, CCDC174, TXNDC17, APOBEC3C, VKORC1, MRPL20, ALG3, ATP5IF1, MAP2K7, HIRIP3, CENPB, COXFA4, ELOF1, U47924.6, CLTA, SIL1
